Organism: Mus musculus
Source: Gene Ontology annotations
Aspect: biological process
Evidence codes: IDA direct assay

Genes annotated directly (1):
- Cited1 (Cbp/p300-interacting transactivator with Glu/Asp-rich carboxy-terminal domain 1): involved in, IDA PMID:9811838

Further genes annotated to more specific terms (1):
Sbno2

GO term: response to interleukin-11
Any process that results in a change in state or activity of a cell or an organism (in terms of movement, secretion, enzyme production, gene expression, etc.) as a result of an interleukin-11 stimulus.
Identifier: GO:0071105
Synonyms: response to IL-11
Parent terms: is a response to cytokine
Child terms with annotated genes: cellular response to interleukin-11 (1)
